Organism: Caenorhabditis elegans
Source: Alliance of Genome Resources curated wild-type expression
Further genes annotated only to more specific terms: 543

Genes expressed here (2):
- reps-1 (REPS (RalBP1-associated Eps domain-containing protein) homolog): (Nematoda Life Stage, in situ reporter) PMID:23424658
- uggt-1 (UDP-Glucose Glycoprotein glucosylTransferase): (Nematoda Life Stage, in situ reporter) PMID:32885150

Structure: excretory secretory system
An organ system consists of the excretory system and associated glands.
Identifier: WBbt:0006850
Parent terms: is a Organ system
Child terms with annotated genes: excretory system (544)
